# vinculin binding

Organism: Mus musculus
Source: Gene Ontology annotations
Aspect: molecular function
Evidence codes: IBA biological aspect of ancestor; IDA direct assay; IEA electronic annotation; IPI physical interaction; ISO sequence orthology; ISS sequence or structural similarity

Binding to vinculin, a protein found in muscle, fibroblasts, and epithelial cells that binds actin and appears to mediate attachment of actin filaments to integral proteins of the plasma membrane.

Genes annotated directly (7):
- Actn1 (actinin, alpha 1): enables, IDA PMID:11223950; IEA; ISO
- Dlc1 (deleted in liver cancer 1): enables, ISO
- Sorbs3 (sorbin and SH3 domain containing 3): enables, ISO
- Pxn (paxillin): enables, ISO
- Nrap (nebulin-related anchoring protein): enables, IPI with UniProtKB:P12003 PMID:10320340
- Synm (synemin, intermediate filament protein): enables, ISS; IBA; IEA; ISO
- Coro2b (coronin, actin binding protein, 2B): enables, IEA; ISO (occurs in podocyte) PMID:29162887

Genes annotated directly: enables, IEA; ISO (6):
Dmd, Dag1, Ctnna1, Tln1, Rtcb, Utrn

Identifier: GO:0017166
Parent terms: is a cytoskeletal protein binding
